GO term: endoplasmic reticulum tubular network organization
Species: Candida albicans SC5314
Database: Gene Ontology annotations
Description: A process that is carried out at the cellular level which results in the assembly, arrangement of constituent parts, or disassembly of the endoplasmic reticulum (ER) tubular network. The ER tubular network is the ER part that that has membranes with high curvature in cross-section.
Identifier: GO:0071786
Synonyms: endoplasmic reticulum tubular network organisation; ER tubular network organisation; ER tubular network organization
Parent terms: is a endoplasmic reticulum organization
Child terms with annotated genes: endoplasmic reticulum tubular network membrane organization (2)
Aspect: biological process
Evidence codes: IBA biological aspect of ancestor; IEA electronic annotation

Genes annotated directly (4):
- CAALFM_C102000WA (uncharacterized protein): involved in, IBA
- CAALFM_C104200CA (nucleoporin): involved in, IBA
- CAALFM_C304130WA (uncharacterized protein): acts upstream of or within, IEA | involved in, IBA
- CAALFM_CR06170WA (uncharacterized protein): involved in, IBA

Further genes annotated to more specific terms (1):
CAALFM_C208160CA
